Organism: Homo sapiens
Source: miEAA, NPInter mature

microRNAs (49):
- hsa-miR-103a-2-5p
- hsa-miR-1197
- hsa-miR-122-3p
- hsa-miR-1255a
- hsa-miR-1255b-5p
- hsa-miR-129-2-3p
- hsa-miR-129-5p
- hsa-miR-140-3p
- hsa-miR-150-3p
- hsa-miR-15a-3p
- hsa-miR-15b-3p
- hsa-miR-15b-5p
- hsa-miR-16-1-3p
- hsa-miR-18a-3p
- hsa-miR-18b-5p
- hsa-miR-195-3p
- hsa-miR-199a-5p
- hsa-miR-199b-5p
- hsa-miR-214-3p
- hsa-miR-3129-5p
- hsa-miR-3152-3p
- hsa-miR-3183
- hsa-miR-363-3p
- hsa-miR-378a-5p
- hsa-miR-378b
- hsa-miR-378c
- hsa-miR-378d
- hsa-miR-378e
- hsa-miR-378f
- hsa-miR-378h
- hsa-miR-378i
- hsa-miR-422a
- hsa-miR-424-3p
- hsa-miR-424-5p
- hsa-miR-4258
- hsa-miR-4735-5p
- hsa-miR-493-5p
- hsa-miR-497-3p
- hsa-miR-503-3p
- hsa-miR-503-5p
- hsa-miR-505-3p
- hsa-miR-532-3p
- hsa-miR-608
- hsa-miR-643
- hsa-miR-646
- hsa-miR-6838-5p
- hsa-miR-761
- hsa-miR-765
- hsa-miR-877-3p

microRNA set: ARL2
